positive regulation of intraciliary retrograde transport
Rattus norvegicus, Gene Ontology annotations

Any process that activates or increases the frequency, rate or extent of intraciliary retrograde transport.

Identifier: GO:1905801
Synonyms: positive regulation of intraflagellar retrograde transport; up regulation of intraciliary retrograde transport; up regulation of intraflagellar retrograde transport; up-regulation of intraciliary retrograde transport; up-regulation of intraflagellar retrograde transport; upregulation of intraciliary retrograde transport
Parent terms: is a positive regulation of intracellular transport; is a regulation of intraciliary retrograde transport
Regulates: positively regulates intraciliary retrograde transport
Aspect: biological process
Evidence codes: ISO sequence orthology; ISS sequence or structural similarity

Genes annotated directly (1):
- Grk2 (G protein-coupled receptor kinase 2): involved in, ISS; ISO
